Tamoxifen citrate
Homo sapiens, DSigDB

Evidence: approved drug, ChEMBL activity

Targets (17):
- CBFB (core-binding factor subunit beta): Potency 24378.8 nM
- MPHOSPH8 (M-phase phosphoprotein 8): Potency 17782.8 nM
- ALDH1A1 (aldehyde dehydrogenase 1 family member A1): Potency 31622.8 nM
- RUNX1 (RUNX family transcription factor 1): Potency 24378.8 nM
- KDM4E (lysine demethylase 4E): Potency 19952.6 nM
- KDM4A (lysine demethylase 4A): Potency 56234.1 nM
- GMNN (geminin DNA replication inhibitor): Potency 17782.8 nM
- THPO (thrombopoietin): Potency 10000.0 nM
- TP53 (tumor protein p53): Potency 19952.6 nM
- BAZ2B (bromodomain adjacent to zinc finger domain 2B): Potency 44668.4 nM
- CYP3A4 (cytochrome P450 family 3 subfamily A member 4): AC50 3981.07 nM; Potency 3981.1 nM
- CYP2D6 (cytochrome P450 family 2 subfamily D member 6 (gene/pseudogene)): Potency 31622.8 nM; AC50 31622.8 nM
- CYP2C19 (cytochrome P450 family 2 subfamily C member 19): Potency 3981.1 nM; AC50 3981.07 nM
- RORC (RAR related orphan receptor C): Potency 29849.3 nM
- EHMT2 (euchromatic histone lysine methyltransferase 2): Potency 15848.9 nM; Potency 25118.9 nM; Potency 39810.7 nM; Potency 7079.5 nM
- KCNH2 (potassium voltage-gated channel subfamily H member 2): Potency 7079.5 nM; Potency 3162.3 nM
- ESR1 (estrogen receptor 1): Potency 2818.4 nM
